# PPP3CC

Organism: Homo sapiens
Source: Enrichr library BioPlex 2017
Set type: proteins that physically interact with the named protein or belong to its complex
Resource: http://bioplex.hms.harvard.edu/

Genes (24):
ARHGAP22, ARHGAP44, CDR2, CRTC2, CSN2, DEFA1, ESS2, GSK3A, GSK3B, IGFBP6, KLRG2, LRRC41, NFATC1, NFATC4, PDHB, PPP3CB, PPP3R1, RCAN1, RCAN2, RCAN3, SIK3, SRBD1, TAFA3, TMEM200A
